# RID

Organism: Caenorhabditis elegans
Source: Alliance of Genome Resources curated wild-type expression

Neuron class of one ring motoneuron, projects along dorsal cord, innervates dorsal body muscle.

Genes expressed here (58):
- acr-15 (Acetylcholine receptor subunit alpha-type acr-15): (Nematoda Life Stage, in situ reporter) PMID:17081982
- acr-16 (Acetylcholine receptor subunit alpha-type acr-16): (Nematoda Life Stage, in situ reporter) PMID:17081982
- ceh-10 (Homeobox protein ceh-10): (L4 larva Ce, in situ reporter) PMID:32814896; (Nematoda Life Stage, in situ reporter) PMID:7789259; 1 more
- ceh-100 (Homeobox domain-containing protein): (L4 larva Ce, expression assay) PMID:32814896
- ceh-21 (Homeobox protein ceh-21): (L4 larva Ce, in situ reporter) PMID:32814896
- ceh-30 (Homeobox protein ceh-30): (L4 larva Ce, in situ reporter) PMID:32814896
- ceh-32 (Homeobox protein ceh-32): (L4 larva Ce, expression assay) PMID:32814896
- ceh-38 (Homeobox protein ceh-38;One cut domain family member): (L4 larva Ce, in situ reporter) PMID:32814896
- ceh-39 (Homeobox protein ceh-39): (L4 larva Ce, in situ reporter) PMID:32814896
- ceh-41 (Homeobox domain-containing protein): (L4 larva Ce, in situ reporter) PMID:32814896
- ceh-44 (Homeobox protein cut-like ceh-44): (L4 larva Ce, expression assay) PMID:32814896
- ceh-48 (One cut domain family member): (L4 larva Ce, in situ reporter) PMID:32814896
- ceh-58 (Homeobox domain-containing protein): (L4 larva Ce, expression assay) PMID:32814896
- ceh-74 (Homeobox domain-containing protein): (L4 larva Ce, in situ reporter) PMID:32814896
- ceh-82 (Homeobox domain-containing protein): (L4 larva Ce, in situ reporter) PMID:32814896
- ceh-88 (Homeobox domain-containing protein): (L4 larva Ce, in situ reporter) PMID:32814896
- ceh-89 (Homeodomain-only protein): (L4 larva Ce, expression assay) PMID:32814896
- dmsr-1 (G-protein coupled receptor dmsr-1): (Nematoda Life Stage, in situ reporter) PMID:28094002
- dop-2 (Dopamine receptor 2): (Nematoda Life Stage, in situ reporter) PMID:14568548; (Nematoda Life Stage, in situ reporter) PMID:33378642
- dop-6 (G-protein coupled receptors family 1 profile domain-containing protein): (Nematoda Life Stage, in situ reporter) PMID:33378642; (Nematoda Life Stage, in situ reporter) PMID:27984591
- exc-7 (RRM domain-containing protein): (newly molted young adult hermaphrodite Ce, expression assay) PMID:32550450
- exp-1 (Gamma-aminobutyric acid receptor exp-1): (Nematoda Life Stage, in situ reporter) PMID:14555952
- flp-14 (KHEYLRF-amide 4): (Nematoda Life Stage, in situ reporter) PMID:27855782
- flp-2 (SPREPIRF-amide): (Nematoda Life Stage, in situ reporter) PMID:15236235
- frpr-3 (G-protein coupled receptors family 1 profile domain-containing protein): (Nematoda Life Stage, in situ reporter) PMID:30146306
- glr-4 (GLutamate Receptor family (AMPA)): (Nematoda Life Stage, in situ reporter) PMID:33378642
- goa-1 (Guanine nucleotide-binding protein G(o) subunit alpha): (Nematoda Life Stage, in situ reporter) PMID:7886454
- ins-17 (Insulin-like peptide 17): (Nematoda Life Stage, in situ reporter) PMID:27855782
- ins-5 (Putative insulin-like peptide beta-type 6): (Nematoda Life Stage, in situ reporter) PMID:25128585
- ins-7 (Insulin-like peptide 7;putative insulin-like peptide beta-type 4): (Nematoda Life Stage, in situ reporter) PMID:25128585
- inx-7 (Innexin;Innexin-7): (Nematoda Life Stage, in situ reporter) PMID:19621339
- kal-1 (WAP-type 'four-disulfide core): (Nematoda Life Stage, in situ reporter) PMID:14568548; (Nematoda Life Stage, in situ reporter) PMID:11983919; 1 more
- lgc-38 (Gamma-aminobutyric acid receptor subunit beta): (Nematoda Life Stage, in situ reporter) PMID:27740909
- lim-4 (LIM/homeobox protein lim-4): (L4 larva Ce, in situ reporter) PMID:32814896; (Nematoda Life Stage, in situ reporter) PMID:10421632
- lin-41 (Protein lin-41): (Nematoda Life Stage, expression assay) PMID:35622497
- magi-1 (Guanylate kinase;Membrane-associated guanylate kinase, WW and PDZ domain-containing protein 2;PDZ domain-containing protein): (Nematoda Life Stage, in situ reporter) PMID:19551147
- mir-234 (ncRNA): (larva Ce, in situ reporter) PMID:31200102; (fully-elongated embryo Ce, in situ reporter) PMID:31200102; 2 more
- mir-48 (ncRNA): (Nematoda Life Stage, in situ reporter) PMID:16139229
- mod-1 (Serotonin-gated chloride channel mod-1): (Nematoda Life Stage, in situ reporter) PMID:22491324; (Nematoda Life Stage, in situ reporter) PMID:19193891
- ncr-1 (NPC intracellular cholesterol transporter 1 homolog 1): (Nematoda Life Stage, in situ reporter) PMID:15509773
- nkat-1 (Aminotransferase class I/classII large domain-containing protein): (Nematoda Life Stage, in situ reporter) PMID:25594177
- pdf-1 (Pigment dispersing factor homolog pdf-1): (Nematoda Life Stage, in situ reporter) PMID:19686386
- pdf-2 (Pigment dispersing factor homolog pdf-2): (Nematoda Life Stage, in situ reporter) PMID:19686386
- riok-1 (Serine/threonine-protein kinase RIO1): (Nematoda Life Stage, in situ reporter) PMID:24929033
- ser-2 (G-protein coupled receptors family 1 profile domain-containing protein;Tyramine receptor Ser-2): (Nematoda Life Stage, in situ reporter) PMID:15569254; (Nematoda Life Stage, in situ reporter) PMID:33378642; 1 more
- snf-11 (Transporter): (Nematoda Life Stage, in situ reporter) PMID:16641366; (Nematoda Life Stage, immunohistochemistry) PMID:16641366
- sra-14 (G protein-coupled receptor): (Nematoda Life Stage, in situ reporter) PMID:29293491
- srab-3 (Serpentine Receptor, class AB (class A-like)): (Nematoda Life Stage, in situ reporter) PMID:29293491
- srab-4 (Serpentine Receptor, class AB (Class A-like)): (Nematoda Life Stage, in situ reporter) PMID:15618405
- sre-4 (Serpentine Receptor, class E (Epsilon)): (Nematoda Life Stage, in situ reporter) PMID:29293491
- unc-3 (Transcription factor unc-3): (1.5-fold embryo Ce, in situ reporter) PMID:25790851; (comma embryo Ce, in situ reporter) PMID:25790851; 2 more
- unc-30 (Homeobox domain-containing protein;Homeobox protein unc-30): (Nematoda Life Stage, immunohistochemistry) PMID:7997265
- unc-39 (Homeobox protein unc-39): (newly hatched L1 larval stage Ce, in situ reporter) PMID:27855782; (embryo Ce, in situ reporter) PMID:27855782; 1 more
- unc-47 (Vesicular GABA transporter): (Nematoda Life Stage, in situ reporter) PMID:27740909
- unc-53 (Adapter protein unc-53;Calponin-homology (CH) domain-containing protein): (Nematoda Life Stage, in situ reporter) PMID:12091307
- zfh-2 (Zinc Finger and Homeobox;Zinc finger homeobox protein 4;Zinc finger protein): (L4 larva Ce, expression assay) PMID:32814896
- zig-5 (Zwei Ig domain protein zig-5): (Nematoda Life Stage, in situ reporter) PMID:11809975; (Nematoda Life Stage, in situ reporter) PMID:14568548
- ZK673.11 (Protein aurora borealis): (Nematoda Life Stage, in situ reporter) PMID:32078631

Identifier: WBbt:0003938
Parent terms: is a interneuron; is a motor neuron; is a head neuron; part of dorsal ganglion
